Organism: Homo sapiens
Source: Enrichr library lncHUB lncRNA Co-Expression
Set type: genes whose expression correlates most with the named gene across public RNA-seq samples
Resource: https://amp.pharm.mssm.edu/lnchub/

Genes (100):
SSNA1, CCDC142, LAMTOR4, MXD3, LSM7, RPL13, ALKBH7, SCAND1, DTYMK, TRAPPC14, RPL28, MRPL23, DNPH1, CLPP, ATP5MF-PTCD1, PPP1R35, RPUSD1, ANTKMT, POP7, TMUB1, MRPS34, ROMO1, PRELID1, MRPL57, NSUN5,
MAP2K2, BOLA2, ATP5MF, ZNF771, ZNF775, SELENOH, COPS6, NHP2, MRPL53, ZNHIT1, UFSP1, POLR2J, ABCB9, TPGS1, SIRT6, EMC6, AURKAIP1, PAM16, NOC4L, PGLS, MRPL4, PTCD1, TRIR, MRPL52, CCDC51,
COX5B, ELOB, SLX1A, NDUFA7, NDUFB7, RPS15, REX1BD, ZNHIT2, ZNF414, PAXX, SAC3D1, MZT2B, POLR1H, MRPS24, RNF126, NAA10, PGP, NT5C, MRPL38, BOLA2B, UXT, C1orf35, YDJC, CTU1, ATP5F1D,
RPL35, CHCHD5, NOP16, MOSPD3, BUD31, ABHD17A, ZNF593, SLX1B, PDAP1, FBXL15, RPL18A, OXLD1, BOLA2-SMG1P6, MRPL12, ADCK5, BCL2L12, SDHAF1, TMEM160, UBE2S, PTGES2, METTL26, DUS3L, RPP21, ALKBH6, CCDC85B

Gene set: PPP1R35-AS1
